# hydroxyacid-oxoacid transhydrogenase activity

Organism: Mus musculus
Source: Gene Ontology annotations
Aspect: molecular function
Evidence codes: IDA direct assay; IEA electronic annotation; ISO sequence orthology; ISS sequence or structural similarity

Catalysis of the reaction: (S)-3-hydroxybutanoate + 2-oxoglutarate = acetoacetate + (R)-2-hydroxyglutarate.

Genes annotated directly (1):
- Adhfe1 (alcohol dehydrogenase, iron containing, 1): enables, IDA (part of catabolic process) PMID:16616524; IEA; ISS; ISO

Identifier: GO:0047988
Parent terms: is a oxidoreductase activity, acting on CH-OH group of donors
